GO term: proton-translocating NAD(P)+ transhydrogenase activity
Species: Mus musculus
Database: Gene Ontology annotations
Description: Catalysis of the reaction: H+(in) + NAD+ + NADPH = H+(out) + NADH + NADP+.
Identifier: GO:0008750
Parent terms: is a proton transmembrane transporter activity; is a oxidoreduction-driven active transmembrane transporter activity; is a active monoatomic ion transmembrane transporter activity
Aspect: molecular function
Evidence codes: IEA electronic annotation; ISS sequence or structural similarity

Genes annotated directly (1):
- Nnt (nicotinamide nucleotide transhydrogenase): enables, IEA; ISS
